Organism: Homo sapiens
Source: miEAA, miRPathDB GO Biological process mature

microRNAs (7):
hsa-miR-144-3p, hsa-miR-203a-3p, hsa-miR-223-3p, hsa-miR-27a-3p, hsa-miR-4799-5p, hsa-miR-6755-5p, hsa-miR-6806-5p

microRNA set: regulation of oxidative stress-induced neuron intrinsic apoptotic signaling pathway
